ER lumen protein retrieval receptor activity
Candida tropicalis MYA-3404, Gene Ontology annotations

Binding to an endoplasmic reticulum (ER) retention sequence, a short stretch of amino acids found in a protein that acts as a signal to retain the protein within the ER.

Identifier: GO:0046923
Synonyms: endoplasmic reticulum retention sequence binding
Parent terms: is a signal sequence receptor activity
Aspect: molecular function
Evidence codes: IEA electronic annotation

Genes annotated directly (1):
- CTRG_00146 (uncharacterized protein): enables, IEA
